Organism: Homo sapiens
Source: Human Phenotype Ontology gene annotations

Genes with this phenotype in their diseases (9):
- BRCA2 (BRCA2 DNA repair associated): Cholangiocarcinoma (ORPHA:70567, very frequent)
- MYO5B (myosin VB): cholestasis, progressive familial intrahepatic, 10 (OMIM:619868, 1/5)
- PTPN3 (protein tyrosine phosphatase non-receptor type 3): Cholangiocarcinoma (ORPHA:70567, very frequent)
- ROS1 (ROS proto-oncogene 1, receptor tyrosine kinase): Cholangiocarcinoma (ORPHA:70567, very frequent)
- HSD3B7 (hydroxy-delta-5-steroid dehydrogenase, 3 beta- and steroid delta-isomerase 7): congenital bile acid synthesis defect 1 (OMIM:607765, 2/13)
- RFX6 (regulatory factor X6): hypoplastic pancreas-intestinal atresia-hypoplastic gallbalder syndrome (OMIM:615710)
- DCDC2 (doublecortin domain containing 2): isolated neonatal sclerosing cholangitis (OMIM:617394, 6/11)
- CYP7B1 (cytochrome P450 family 7 subfamily B member 1): congenital bile acid synthesis defect 3 (OMIM:613812, 1/1)
- BRCA1 (BRCA1 DNA repair associated): Cholangiocarcinoma (ORPHA:70567, very frequent)

Phenotype: Acholic stools
Clay colored stools lacking bile pigment.
Identifier: HP:0011985
Synonyms: Acholia; Clay colored stools; Clay coloured stools; Discolored, acholic stools
Parent terms: is a Cholestasis; is a Abnormal stool composition
